Set: ncoa1
Organism: Homo sapiens
Source: Harmonizome dataset GeneRIF Biological Term Annotations
Set type: biological term
Association: gene-biological term associations from literature-supported statements describing functions of genes
Measurement: association by literature curation
nuclear receptor coactivator 1. The protein encoded by this gene acts as a transcriptional coactivator for steroid and nuclear hormone receptors. It is a member of the p160/steroid receptor coactivator (SRC) family and like other family members has histone acetyltransferase activity and contains a nuclear localization signal, as well as bHLH and PAS domains. The product of this gene binds nuclear receptors directly and stimulates the transcriptional activities in a hormone-dependent fashion. Alternatively spliced transcript variants encoding different isoforms have been identified. [provided by RefSeq, Jul 2008] (NCBI Entrez Gene Database, 8648)

Genes (7):
- CSF1 (colony stimulating factor 1)
- CXCL12 (C-X-C motif chemokine ligand 12)
- ESR1 (estrogen receptor 1)
- IL6 (interleukin 6)
- NCOA1 (nuclear receptor coactivator 1)
- NCOA2 (nuclear receptor coactivator 2)
- STAT6 (signal transducer and activator of transcription 6)
